# Abnormal Eyelid Morphology

Organism: Homo sapiens
Source: Harmonizome dataset DisGeNET Gene-Disease Associations
Set type: disease
Association: gene-disease associations curated from genetic association studies
Measurement: genetic association by data aggregation from genome-wide association and other genetic association studies

any structural anomaly of the skin folds covering the front of the eyeball (Mammalian Phenotype Ontology, MP_0001340)

Genes (9):
RPL26, VAMP1, TNFRSF1B, SRCAP, TTN, CD28, PEX1, CTLA4, PEX6

Link: https://www.disgenet.org/browser/0/1/0/C4021803
